# positive regulation of chromosome organization (GO:2001252)

Organism: Caenorhabditis elegans
Source: WormEnrichr library GO Biological Process AutoRIF Predicted zscore
Set type: genes predicted for the term from their co-expression with genes already linked to it

Genes (200):
age-1, ama-1, ani-1, apc-17, apr-1, ari-1.4, arid-1, athp-1, athp-2, atm-1, attf-3, B0511.12, bltp-2, brf-1, C02F12.8, C32D5.10, C49F5.6, C50B6.3, C50E3.5, C50F2.2, cam-1, cbp-1, ccr-4, cdc-25.2, ced-3,
ced-9, cfp-1, citk-1, cnk-1, crml-1, csb-1, csk-1, cyk-4, D1044.6, daf-18, dcap-2, dhhc-8, dock-11, dog-1, dpy-28, emb-5, ent-5, era-1, F12F6.1, F19B10.5, F23D12.2, F26G1.1, F31B9.3, F41H10.3, F45F2.10,
F56C9.10, F59E12.9, gld-3, gld-4, glh-4, glp-1, gls-1, gon-14, gpd-1, gpd-4, gsox-1, H04D03.2, hcp-1, hda-1, him-1, hmp-2, hrpu-1, icp-1, imb-3, ing-3, inpp-4B, isw-1, jmjd-2, K09E3.7, K10C3.4,
kin-4, larp-5, lat-1, let-526, let-711, lex-1, lin-13, lin-36, M03C11.3, M106.2, maco-1, mask-1, mbk-2, mcd-1, mcm-2, mcm-7, meg-1, meg-2, meg-3, meg-4, mel-28, mes-1, mex-1, mex-5, mig-5,
mip-2, mre-11, mrp-4, mtm-3, mys-2, nos-1, npp-10, npp-14, npp-21, npp-3, npp-6, npp-7, npp-8, npp-9, num-1, nyn-2, orc-1, orc-4, par-3, pgl-3, phf-10, picc-1, pig-1, pis-1, plk-1,
pole-1, pos-1, pph-4.2, ppm-1.D, pqe-1, pqn-20, pqn-59, pqn-65, pqn-87, prp-8, puf-6, rbm-26, rcor-1, rga-4, rict-1, rnp-8, rsa-2, sam-10, samp-1, sas-1, scc-1, scc-3, sel-5, set-16, set-9,
sftb-1, sip-1, smc-3, smc-4, snrp-200, sop-3, sqv-5, ssl-1, sumv-1, sup-17, sur-2, swsn-7, T11G6.5, taf-2, taf-6.2, tag-266, tam-1, tim-1, tlk-1, tmem-131, top-2, tpxl-1, trcs-2, tres-1, tsct-2,
ubr-5, ulp-2, unc-40, unc-71, usip-1, vab-1, W04A8.6, W06B4.1, wdr-5.3, wee-1.3, wnk-1, xpo-1, Y41D4B.4, Y48G1C.8, Y50D4C.5, Y50D7A.8, Y53F4B.9, Y73B3A.1, ZC53.1, ZK524.4, ZK688.5, ztf-20, ztf-8, zwl-1, zyg-9
